# Protrusio acetabuli (HP:0003179)

Organism: Homo sapiens
Source: Enrichr library Human Phenotype Ontology
Set type: genes associated with a phenotype
Resource: http://www.human-phenotype-ontology.org/

Genes (9):
- CRTAP (cartilage associated protein)
- FBN1 (fibrillin 1)
- SERPINF1 (serpin family F member 1)
- HSPG2 (heparan sulfate proteoglycan 2)
- SMAD3 (SMAD family member 3)
- COL1A2 (collagen type I alpha 2 chain)
- COL1A1 (collagen type I alpha 1 chain)
- FKBP10 (FKBP prolyl isomerase 10)
- MMP2 (matrix metallopeptidase 2)
